Set: skin benign neoplasm
Species: Homo sapiens
Database: Harmonizome dataset DISEASES Text-mining Gene-Disease Association Evidence Scores
Set type: disease
Association: gene-disease associations from automated text-mining of biomedical literature
Measurement: association by text-mining

Genes (349):
CD34 CD68 ENO2 CLEC2A PIP SLC2A1 HAVCR1 HBA1 HBA2 FOXO4 KRT14 GLA CYLD KRT7 KRT5 GFAP EWSR1 LYZ DHRS1 KRT20 MAML2 NAGA KITLG S100A6 TP53
MLANA B3GAT1 MIB1 F8 CRTC1 MMP11 PROX1 TAP1 KRT8 PDPN PLAG1 CALB2 INHA VEGFA MB CALD1 MFSD1 IVL PCNA S100A9 KRT15 ZNF444 MSH2 CD163 PDGFB
HOXC13 TRAPPC6B NGFR NAA11 SP8 SYP PGM1 PROM1 PORCN POU5F1B COL1A1 S100A2 FUCA1 MRGBP PROM2 MLH1 LEF1 FLT1 PGR PBX1 HTR1E ERBB2 DAND5 POU5F1 MKI67
CTNNB1 FLG FLT4 NFATC2 MANBA S100A3 KDR TCHH ESR1 RASA1 S100P NCAM1 MITF WT1 AR MFGE8 FGF2 PLIN2 CD44 LYPD1 CDC5L MYOG ANTXR1 ADH6 HMGA2
LYVE1 PRKCB FUCA2 KCNIP4 UBA52 PTGER4 DES C1GALT1C1 SMARCB1 WDFY2 SMARCE1 CHGA CLDN10 VWF GNPDA1 NES PTPRC HRAS PLIN3 CTHRC1 TNC PLXNB1 MSH6 ODC1 NOTCH1
RND3 PLIN1 STAB1 PHLDA1 CLDN1 CDH1 TNFAIP6 CLDN7 SMARCAL1 ANXA11 SPP1 FOSL1 DKK2 NOTO SGTA GLB1 FUS PYM1 NEU3 FN1 CCND1 MUC5B AVP CSE1L SH3GL1
CASP14 SOX10 CRNN TYR FUT4 EIF2AK4 LTBP3 MYOD1 KRT19 GRIK4 PAX2 TBX2 PRKCD IRF9 CTAG2 BMP2 RGS5 PTEN ATF3 NRP1 LTBP2 CENPF ANXA6 AKT1 PROS1
SMUG1 FOXN1 DCD AZGP1 S100A11 AXIN1 S100A7 CYS1 APC S100A4 S100A8 KRT10 ANXA2 VIM SOX9 REEP5 PMS1 OR10A4 TERT CREB1 AMACR HNF4A KRT4 PMS2 FLNA
PAEP MUC2 GNAS IFNA21 YES1 LTF AGA PAX8 DUX4L8 IFNA17 NR4A3 NTRK3 MIRLET7C NANOG ARHGEF1 OMD DUX4L6 TGFBR1 IGF2 PYGB PTHLH PYGL KRT16 HEYL EFNA5
IGFBP7 SERPINH1 CLDN11 PYGM JAG1 PAX9 FGF9 CA9 APPL1 PDGFA HEY2 CD74 CXCL14 AXIN2 CCNE1 FGF10 ADGRV1 FMOD HBZ APOD CDX2 HEY1 GPC3 CALM3 CALM2
KISS1 COL18A1 TFPI2 SS18 FANCL TGFB2 WNT10B NOTCH3 TGFBR2 BMP4 FKBP1A FGF7 HMGA1 H2AX LMNB1 KRTAP11-1 RPS6KA1 NOTCH4 E2F1 SULT2B1 ACP3 PITX1 CEACAM1 VEGFB IFNAR1
FGFR4 AFP LDLR GSK3B FH ANOS1 PGF ARRB1 GREM1 CA3 TXN LGALS3 RELB FSHR MYD88 LAX1 THBD NHS GAPDH SPARC MMP9 RARB CALM1 FGF1 FGF4
GP5 GSTM2 SCN10A AHR CS PMEL IDO1 RELA CDKN1A NR5A1 CASP3 CHEK1 S100B REL TF RPS6KB1 MIR145 ITGA5 TFE3 ETV3 ACTA1 SELL NOG PTCH1 TBX1
DCXR CSN1S1 MUC6 TG IFNA1 HSD17B1P1 MYH11 AKR1B1 MYB TP63 THY1 CD209 NPS SDC1 TNF H3-7 SDC2 SCN5A IGF1R BIRC5 CTSB H3-3A H3-3B DAPK1
